Disease: vascular-type bleeding disorder
Species: Rattus norvegicus
Database: Rat Genome Database disease ontology annotations
Description: A blood coagulation disease characterized by spontaneous episodic bleeding usually beginning in childhood, including epistaxis, oral cavity bleeding, menorrhagia, and excessive bleeding during surgery or childbirth, without platelet dysfunction that has material basis in heterozygous mutation in the APOLD1 gene on chromosome 12p13.
Identifier: DOID:0070849
Synonyms: BDVAS
Parent terms: is a autosomal dominant disease; is a blood coagulation disease
Evidence codes: ISO sequence orthology

Genes annotated directly (1):
- Apold1 (apolipoprotein L domain containing 1): ISO from OMIM
